hypural 4
Danio rerio, ZFIN single-gene phenotypes, by affected structure or process

Hypural dorsal to hypural 3 that supports the upper lobe of the caudal fin.

Identifier: ZFA:0001563
Parent terms: is a hypural
Aspect: zebrafish anatomy

Genes whose perturbation gives this phenotype (1):
- gdf5 (growth differentiation factor 5): (shortened) gdf5<uu3703/uu3703> (AB) ZDB-PUB-210710-11
